# Pancreatic_beta_cell_line

Organism: Homo sapiens
Source: Enrichr library Jensen TISSUES
Set type: genes or proteins expressed in a tissue or cell type
Resource: http://tissues.jensenlab.org/

Genes (21):
- ABCC8 (ATP binding cassette subfamily C member 8)
- CAMK2D (calcium/calmodulin dependent protein kinase II delta)
- CASP3 (caspase 3)
- FAM3B (FAM3 metabolism regulating signaling molecule B)
- FFAR1 (free fatty acid receptor 1)
- FOXM1 (forkhead box M1)
- GCG (glucagon)
- GCK (glucokinase)
- GIP (gastric inhibitory polypeptide)
- GLP1R (glucagon like peptide 1 receptor)
- GPR119 (G protein-coupled receptor 119)
- HMX1 (H6 family homeobox 1)
- IAPP (islet amyloid polypeptide)
- INS (insulin)
- IRS2 (insulin receptor substrate 2)
- KCNJ11 (potassium inwardly rectifying channel subfamily J member 11)
- PCSK2 (proprotein convertase subtilisin/kexin type 2)
- PDX1 (pancreatic and duodenal homeobox 1)
- PTPRN2 (protein tyrosine phosphatase receptor type N2)
- SLC2A2 (solute carrier family 2 member 2)
- TMEM59L (transmembrane protein 59 like)
